Organism: Homo sapiens
Source: Enrichr library Rummagene transcription factors
Set type: gene sets mined from supplementary tables of open-access papers
Resource: https://rummagene.com/

Genes (15):
- ADCY5 (adenylate cyclase 5)
- ATP1A3 (ATPase Na+/K+ transporting subunit alpha 3)
- DDC (dopa decarboxylase)
- FOXG1 (forkhead box G1)
- GCH1 (GTP cyclohydrolase 1)
- GNAO1 (G protein subunit alpha o1)
- KMT2B (lysine methyltransferase 2B)
- MICU1 (mitochondrial calcium uptake 1)
- NKX2-1 (NK2 homeobox 1)
- PDE10A (phosphodiesterase 10A)
- SGCE (sarcoglycan epsilon)
- SLC2A1 (solute carrier family 2 member 1)
- SLC6A3 (solute carrier family 6 member 3)
- SPR (sepiapterin reductase)
- TH (tyrosine hydroxylase)

Gene list: PMC9804670-MDS-37-2197-s004.docx-0-Supplementary Table 1 Complete Dataset For 140 Patients With Complex Genetic HMD 1 SREBF1
Study: PMC9804670
